Organism: Homo sapiens
Source: SynGO expert annotations, shown on human orthologs

Genes annotated directly (2):
- RAB4A (RAB4A, member RAS oncogene family): (Cultured neurons, Over-expression, Confocal) PMID 24217640
- MKLN1 (muskelin 1): (Cultured neurons, Intact tissue, Over-expression, Antibody, Genetic transformation, Electron Microscopy, Western blot, Biochemical fractionation, IP + WB/MSMS, Y2H, Confocal) PMID 21482357

Synaptic term: neurotransmitter receptor transport postsynaptic membrane to endosome
Identifier: GO:0098968
Parent terms: under neurotransmitter receptor transport
